# Positive Regulation of Immunoglobulin Mediated Immune Response (GO:0002891)

Organism: Homo sapiens
Source: Enrichr library GO Biological Process 2026
Set type: genes annotated to a Gene Ontology biological process
Resource: http://www.geneontology.org/

Genes (16):
- CD226 (CD226 molecule)
- HMCES (5-hydroxymethylcytosine binding, ES cell specific)
- IL40 (interleukin 40)
- KMT5B (lysine methyltransferase 5B)
- KMT5C (lysine methyltransferase 5C)
- MAD2L2 (mitotic arrest deficient 2 like 2)
- NECTIN2 (nectin cell adhesion molecule 2)
- PAXIP1 (PAX interacting protein 1)
- RIF1 (replication timing regulatory factor 1)
- SHLD1 (shieldin complex subunit 1)
- SHLD2 (shieldin complex subunit 2)
- SHLD3 (shieldin complex subunit 3)
- TFRC (transferrin receptor)
- TNFSF4 (TNF superfamily member 4)
- TP53BP1 (tumor protein p53 binding protein 1)
- XCL1 (X-C motif chemokine ligand 1)
